Organism: Rattus norvegicus
Source: Rat Genome Database, Mammalian Phenotype annotations

Genes whose perturbation gives this phenotype (2):
- F8 (coagulation factor VIII): PMID:31899798
- Slc6a4 (solute carrier family 6 member 4): PMID:19246633

Further genes annotated to more specific terms (5):
Rab38 Lyst Gla Adamts13 Vwf

Phenotype: abnormal hemostasis
any anomaly in the spontaneous arrest of bleeding from vessels carrying blood under pressure or the arrest of circulation to an organ or part
Identifier: MP:0009676
Synonyms: abnormal haemostasia; abnormal haemostasis; abnormal hemostasia; impaired haemostasis; impaired hemostasis
Parent terms: is a abnormal blood homeostasis
Child terms with annotated genes: abnormal blood coagulation (6)
